Gene list: PMC3102637-1471-2105-12-99-S2.XLSX-11 Sigpathways In AA P 0 001-Unnamed 45 TEAD1
Species: Homo sapiens
Database: Enrichr library Rummagene transcription factors
Study: PMC3102637
Set type: gene sets mined from supplementary tables of open-access papers
Resource: https://rummagene.com/

Genes (14):
- GUCY1A1 (guanylate cyclase 1 soluble subunit alpha 1)
- PPP3R2 (protein phosphatase 3 regulatory subunit B, beta)
- PLA2G2A (phospholipase A2 group IIA)
- FLT1 (fms related receptor tyrosine kinase 1)
- ATP1A3 (ATPase Na+/K+ transporting subunit alpha 3)
- GH2 (growth hormone 2)
- ATP1B3 (ATPase Na+/K+ transporting subunit beta 3)
- CSH2 (chorionic somatomammotropin hormone 2)
- PKP2 (plakophilin 2)
- GH1 (growth hormone 1)
- NTNG1 (netrin G1)
- GNAQ (G protein subunit alpha q)
- CSH1 (chorionic somatomammotropin hormone 1)
- CSHL1 (chorionic somatomammotropin hormone like 1)
